Compound: TRIAMCINOLONE ACETONIDE
Species: Homo sapiens
Database: Probes & Drugs

Targets (7):
- AMPC: biochemical pActivity 4.05
- HIF1A (hypoxia inducible factor 1 subunit alpha): biochemical pActivity 8.0
- LMNA (lamin A/C): biochemical pActivity 5.0
- NR1I2 (nuclear receptor subfamily 1 group I member 2): biochemical pActivity 4.64
- NR3C1 (nuclear receptor subfamily 3 group C member 1): agonist; biochemical pActivity 8.2; cellular pActivity 8.53; drug target
- PGR (progesterone receptor): biochemical pActivity 7.2
- RORC (RAR related orphan receptor C): biochemical pActivity 4.9
